Organism: Homo sapiens
Source: ChEA3 tissue library, endocrine glands
Content: genes co-expressed with the factor in samples of this tissue

Co-expressed genes (300):
ABCA17P, JTB, RP11-203F10.6, RP4-803A2.1, OPRD1, ALOX15, RPP38, EEF1GP7, SLC6A4, COX4I1P2, SLC7A10, RP11-111F16.2, MTHFD2P2, DAOA, FAM47B, TCF7L2, HSPB2, RP11-797H7.1, CYP51A1P1, RP11-57C19.2, RP1-228H13.1, HSPB2-C11orf52, MTCO2P2, KIRREL3, PHACTR3,
ARF1P2, RP11-613F7.1, AC092933.4, H3P36, SPATA31C1, RP11-9D8.1, ST13P15, NDNF, EEF1GP3, GLIPR1L2, IRGM, GAPDHP62, HHIPL1, HERC2P4, SH2D3C, GOLGA6L1, LDHAL6A, RPS12P26, CTF1, CCT8P1, RP11-294O2.1, TMPRSS7, MDGA1, RABAC1, TPK1,
TMEM213, CFAP20DC, CYP2R1, UBE2F-SCLY, SLC30A3, RPS27P29, VWA2, REEP6, CMPK2, CTC-451P13.1, RP4-701O16.5, REEP2, ZNF670-ZNF695, EEF1A1P8, SPACA9, RASA2, HERPUD2, DENND2A, LYRM9, CADPS, SPATA2L, MTATP8P1, WNT9B, CA6, ZBP1,
PAQR7, MAS1, QNG1, FOLH1, LTO1, SIRPB2, TMC7, ADGRF2P, ZNF879, SPNS2, RPL3P12, HSPE1P10, PAOX, RP11-153M7.3, APOF, PODNL1, SMIM11, ZNF366, MTND5P9, ANAPC13, TIMM10B, RP3-403A15.5, AK7, CUL9, RPS4XP17,
SLC26A8, DENND2C, DAPK1, MTND2P16, SCN3B, RP11-7D5.2, RAB42, IGHVII-44-3, ZNF114, RPL21P8, PDE6A, HOOK2, CCDC196, CTC-543D15.1, LRP3, RPL23AP74, SNCAIP, RP5-961K14.2, STMN3, MLKL, PTCD1, PLEKHH2, ITK, TTYH1, ARHGEF28,
TRIM7, TUSC3, DYNC1I2, REXO1L1P, RP11-889L3.1, GFUS, RTBDN, MAMDC4, RPL21P135, LRRTM1, FSD1L, POLR2J4, DNAJC18, TPGS1, AP005901.1, GIPC2, ZNF738, C9orf72, GTPBP3, C6orf141, NRN1L, P2RX4, MAP3K10, C5AR2, RP11-544A12.5,
TCERG1, PPIL6, ABCB9, MTCL1, MTCO1P22, LLPH, CES4A, CDK10, ZFP82, SPTSSA, LIN7B, PRSS27, DMBX1, ABHD1, SDR42E1, SEC14L4, NDUFB6, KCNA7, NPC1L1, CD3G, PCDH11X, ANKLE1, MYO18A, RP13-198D9.4, LHFPL5,
METTL16, TPRG1, SHISAL2A, RAB3IP, PPP1R13L, KLHL33, ZFR2, CTB-134H23.3, PTGR2, RCSD1, BCL2L14, ACOT13, TP53INP2, SLC2A11, ULK2, LANCL3, SSPOP, NOL12, MGC2752, BAIAP2L1, SIDT1, TSPAN10, SERPINA10, TRIM46, RRP1,
GALNT9, HSD11B1L, NME4, NPM1P34, RP11-314A20.1, ZNF2, AP2S1, TIGAR, TAOK3, MYL12BP2, TMA16, PLEK2, PIWIL2, LILRA5, NUP35, PHPT1, STX5, C2orf92, SPACA6, RAB37, ZNF45, ANKEF1, EIF4EBP2, METTL22, METTL25B,
NUP42, DSN1, POMGNT1, SLC45A3, RPL7P6, SETD4, RPL3P2, PITPNM3, EEF1A1P7, IGF2BP1, PAK3, ATMIN, GID4, FOXI3, RABL2B, PRPSAP1, CCNB3P1, DMC1, NLGN3, RP11-515E23.1, GJD2, CXCR2, IDH2, TMEM217, NAGPA,
RPS3AP5, ZFP14, AC018735.1, CARD14, PRELP, ZFAND2B, AC004453.8, IRF4, ZGRF1, SYT16, ARF1, RP11-467J12.4, PEAK3, ANKRD29, COLEC11, TSLIG3C, RP11-267J23.1, NPM1P18, ZFX, POU2AF1, TMEM130, GAPDHP72, TAF3, RPL18AP15, FTH1P3,
RHBDD1, KLC4, COX19, CYP20A1, PEX16, MTND1P9, STIM2, ROMO1, GAL3ST4, ZNF554, LMBR1L, RPL15P20, RP11-389O22.5, AC009362.2, PTK6, AC093106.4, TMEM239, CFAP263, RP11-420H19.3, CTD-2073O6.1, SLC29A4, CMSS1, GRM3, ATP5F1C, RP11-777J24.1

Transcription factor: POU6F1 (POU class 6 homeobox 1)
